# taste bud development (GO:0061193)

Organism: Rattus norvegicus
Source: miEAA, GO Annotations indirect mature

microRNAs (6):
rno-miR-206-3p, rno-miR-376b-5p, rno-miR-134-5p, rno-miR-124-3p, rno-miR-10b-5p, rno-let-7d-5p
